# negative regulation of macrophage apoptotic process

Organism: Sus scrofa
Source: Gene Ontology annotations
Aspect: biological process
Evidence codes: IEA electronic annotation

Any process that stops, prevents, or reduces the frequency, rate or extent of macrophage apoptotic process.

Genes annotated directly (1):
- SELENOS (selenoprotein S): involved in, IEA

Identifier: GO:2000110
Parent terms: is a negative regulation of myeloid cell apoptotic process; is a negative regulation of leukocyte apoptotic process; is a regulation of macrophage apoptotic process
Regulates: negatively regulates macrophage apoptotic process
